Signaling by PTK6
Homo sapiens, Harmonizome dataset Reactome Pathways 2024

Link: https://reactome.org/PathwayBrowser/#/R-HSA-8848021
Set type: pathway
Association: protein-pathway associations from curated pathways
Measurement: association by literature curation

Genes (53):
- HRAS (HRas proto-oncogene, GTPase)
- CCNE1 (cyclin E1)
- ERBB3 (erb-b2 receptor tyrosine kinase 3)
- SRMS (src-related kinase lacking C-terminal regulatory tyrosine and N-terminal myristylation sites)
- CCND1 (cyclin D1)
- CDKN1B (cyclin dependent kinase inhibitor 1B)
- EREG (epiregulin)
- CRK (CRK proto-oncogene, adaptor protein)
- GPNMB (glycoprotein nmb)
- KRAS (KRas proto-oncogene, GTPase)
- ELMO1 (engulfment and cell motility 1)
- CDK4 (cyclin dependent kinase 4)
- ERBB4 (erb-b2 receptor tyrosine kinase 4)
- STAT3 (signal transducer and activator of transcription 3)
- UBB (ubiquitin B)
- NR3C1 (nuclear receptor subfamily 3 group C member 1)
- UBA52 (ubiquitin A-52 residue ribosomal protein fusion product 1)
- NRG3 (neuregulin 3)
- EGF (epidermal growth factor)
- KHDRBS1 (KH RNA binding domain containing, signal transduction associated 1)
- RAC1 (Rac family small GTPase 1)
- ARHGAP35 (Rho GTPase activating protein 35)
- ELMO2 (engulfment and cell motility 2)
- EGFR (epidermal growth factor receptor)
- SFPQ (splicing factor proline and glutamine rich)
- BCAR1 (BCAR1 scaffold protein, Cas family member)
- ARAP1 (ArfGAP with RhoGAP domain, ankyrin repeat and PH domain 1)
- RASA1 (RAS p21 protein activator 1)
- PXN (paxillin)
- BTC (betacellulin)
- LRRK2 (leucine rich repeat kinase 2)
- PTK6 (protein tyrosine kinase 6)
- STAP2 (signal transducing adaptor family member 2)
- HIF1A (hypoxia inducible factor 1 subunit alpha)
- KHDRBS2 (KH RNA binding domain containing, signal transduction associated 2)
- ERBB2 (erb-b2 receptor tyrosine kinase 2)
- NRG4 (neuregulin 4)
- NRAS (NRAS proto-oncogene, GTPase)
- CBL (Cbl proto-oncogene)
- DOCK1 (dedicator of cytokinesis 1)
- HBEGF (heparin binding EGF like growth factor)
- SOCS3 (suppressor of cytokine signaling 3)
- AKT1 (AKT serine/threonine kinase 1)
- KHDRBS3 (KH RNA binding domain containing, signal transduction associated 3)
- RPS27A (ribosomal protein S27a)
- NRG2 (neuregulin 2)
- CDK2 (cyclin dependent kinase 2)
- PELP1 (proline, glutamate and leucine rich protein 1)
- NRG1 (neuregulin 1)
- UBC (ubiquitin C)
- PTPN1 (protein tyrosine phosphatase non-receptor type 1)
- RHOA (ras homolog family member A)
- DOK1 (docking protein 1)
